Structure: Cppappa
Species: Caenorhabditis elegans
Database: Alliance of Genome Resources curated wild-type expression
Description: Embryonic cell of pedigree Cppappa.
Identifier: WBbt:0006378
Parent terms: is a body wall muscle cell from C lineage; is a embryonic cell; is a VLR

Genes expressed here (2):
- pha-1 (F-box domain-containing protein;FTH domain-containing protein): (Nematoda Life Stage, in situ reporter) PMID:7607088
- hlh-1 (Myoblast determination protein 1 homolog): (Nematoda Life Stage, immunohistochemistry) PMID:2175254; (Nematoda Life Stage, RNA in situ) PMID:7607073
